# trichothiodystrophy 2, photosensitive

Organism: Homo sapiens
Source: GenCC gene-disease validity submissions

Genes (1):
- ERCC3 (ERCC excision repair 3, TFIIH core complex helicase subunit): limited (autosomal recessive, Labcorp Genetics (formerly Invitae)) PMID:9012405 PMID:10332046; definitive (autosomal recessive, G2P) PMID:4811796 PMID:8408834; strong (autosomal recessive, PanelApp Australia) PMID:2167179 PMID:9012405

Identifier: MONDO:0014615
